# temporal lobe epilepsy

Organism: Homo sapiens
Source: Rat Genome Database disease ontology annotations
Evidence codes: EXP inferred from experiment; IAGP association of genotype and phenotype; IDA direct assay; IEP expression pattern; IMP mutant phenotype; ISO sequence orthology; ISS sequence or structural similarity

A focal epilepsy that is characterized by recurrent, unprovoked focal seizures that originate in the temporal lobe of the brain and last about one or two minutes.

Genes annotated directly (86):
- ABCB1 (ATP binding cassette subfamily B member 1): ISO PMID:15380564
- ACTB (actin beta): ISO PMID:11226670
- ADD1 (adducin 1): ISO PMID:11226670
- ADK (adenosine kinase): IEP PMID:21635241; ISO PMID:21635241
- AGT (angiotensinogen): ISO PMID:22542773
- AK2 (adenylate kinase 2): ISO PMID:22246993
- ANO4 (anoctamin 4): IAGP from ClinVar
- AQP4 (aquaporin 4): IAGP PMID:19864112
- ARHGAP33 (Rho GTPase activating protein 33): ISO PMID:30996354
- AVP (arginine vasopressin): ISO PMID:12438923
- AZGP1 (alpha-2-glycoprotein 1, zinc-binding): IEP PMID:28576733
- BDKRB1 (bradykinin receptor B1): EXP from CTD PMID:15196965
- BDKRB2 (bradykinin receptor B2): EXP from CTD PMID:15196965
- CABP1 (calcium binding protein 1): ISO PMID:12941472
- CACNA1A (calcium voltage-gated channel subunit alpha1 A): ISO PMID:10448056
- CASP2 (caspase 2): disease progression, IEP PMID:17627033
- CDC42 (cell division cycle 42): ISO PMID:19700661
- CNR1 (cannabinoid receptor 1): EXP from CTD PMID:20498848
- CRH (corticotropin releasing hormone): ISO PMID:9037416
- CRHBP (corticotropin releasing hormone binding protein): ISO PMID:9037416
- CXCR4 (C-X-C motif chemokine receptor 4): ISO PMID:28104461
- CYFIP1 (cytoplasmic FMR1 interacting protein 1): IEP PMID:26000921
- DBN1 (drebrin 1): ISO PMID:21240918
- DCX (doublecortin): IEP PMID:20888264
- DLG4 (discs large MAGUK scaffold protein 4): ISO PMID:11226670
- DTNBP1 (dystrobrevin binding protein 1): IEP PMID:22337344; ISO PMID:22337344
- FOS (Fos proto-oncogene, AP-1 transcription factor subunit): treatment, ISO PMID:33559830
- FOXO3 (forkhead box O3): IEP PMID:23278239
- FYN (FYN proto-oncogene, Src family tyrosine kinase): ISO PMID:11226670
- GDNF (glial cell derived neurotrophic factor): treatment, ISO PMID:25105891
- GLUD1 (glutamate dehydrogenase 1): ISO PMID:18381650
- GLUL (glutamate-ammonia ligase): IEP PMID:14723991; ISO PMID:18669513; ISS from MouseDO
- GRIK5 (glutamate ionotropic receptor kainate type subunit 5): IEP PMID:9848088; ISO PMID:11226670
- GRIN2B (glutamate ionotropic receptor NMDA type subunit 2B): IEP PMID:9761317
- GRM1 (glutamate metabotropic receptor 1): EXP from CTD PMID:15694259; ISO PMID:11226670
- GRM2 (glutamate metabotropic receptor 2): EXP from CTD PMID:18804094
- GRM3 (glutamate metabotropic receptor 3): EXP from CTD PMID:18804094
- GRM4 (glutamate metabotropic receptor 4): EXP from CTD PMID:15694259
- GRM5 (glutamate metabotropic receptor 5): EXP from CTD PMID:15694259
- HCN1 (hyperpolarization activated cyclic nucleotide gated potassium channel 1): IEP PMID:12890777; ISO PMID:12890777; ISO PMID:21905079
- HDAC2 (histone deacetylase 2): IEP PMID:21987499
- HOMER1 (homer scaffold protein 1): ISO PMID:15691715
- HOMER2 (homer scaffold protein 2): ISO PMID:18186018
- KCNA1 (potassium voltage-gated channel subfamily A member 1): ISS from MouseDO
- KCNAB1 (potassium voltage-gated channel subfamily A regulatory beta subunit 1): susceptibility, IAGP PMID:21333500
- KCNC4 (potassium voltage-gated channel subfamily C member 4): EXP from CTD PMID:20971086
- KCNN4 (potassium calcium-activated channel subfamily N member 4): ISO PMID:25016931
- KDR (kinase insert domain receptor): EXP from CTD PMID:17533168
- MAP2 (microtubule associated protein 2): ISO PMID:22265658
- MAPT (microtubule associated protein tau): IDA PMID:28595035
- MBP (myelin basic protein): ISO PMID:23727401
- MICAL1 (microtubule associated monooxygenase, calponin and LIM domain containing 1): IAGP from ClinVar PMID:17576681; IAGP from ClinVar PMID:28492532
- MMP9 (matrix metallopeptidase 9): IEP PMID:22459050
- MT-CO3 (mitochondrially encoded cytochrome c oxidase III): EXP from CTD PMID:17092649
- MT-ND1 (mitochondrially encoded NADH dehydrogenase 1): ISO PMID:10581412
- MTOR (mechanistic target of rapamycin kinase): ISO PMID:19474323
- NAPA (NSF attachment protein alpha): IEP PMID:26156199
- NOS1 (nitric oxide synthase 1): ISO PMID:11226670
- NPY (neuropeptide Y): EXP from CTD PMID:15716408 | treatment, IMP PMID:18477594
- NPY1R (neuropeptide Y receptor Y1): IEP PMID:15337376
- NPY2R (neuropeptide Y receptor Y2): EXP from CTD PMID:15716408; IEP PMID:15337376
- NSF (N-ethylmaleimide sensitive factor, vesicle fusing ATPase): ISO PMID:11226670
- NTRK2 (neurotrophic receptor tyrosine kinase 2): ISO PMID:11226670
- P2RX4 (purinergic receptor P2X 4): EXP from CTD PMID:19084381
- P2RX7 (purinergic receptor P2X 7): EXP from CTD PMID:12121326
- PDYN (prodynorphin): IAGP PMID:11835385
- PGF (placental growth factor): IEP PMID:22079325
- PRICKLE1 (prickle planar cell polarity protein 1): treatment, ISO PMID:21905079
- PTPRZ1 (protein tyrosine phosphatase receptor type Z1): ISO PMID:11292447
- RASGRF1 (Ras protein specific guanine nucleotide releasing factor 1): IEP PMID:23200899
- RELN (reelin): IEP PMID:19287316 | severity, IEP PMID:12122039
- RGMA (repulsive guidance molecule BMP co-receptor a): ISO PMID:25420768
- SHH (sonic hedgehog signaling molecule): IEP PMID:21376786; ISO PMID:21376786
- SLC12A2 (solute carrier family 12 member 2): EXP from CTD PMID:19674083
- SLC12A5 (solute carrier family 12 member 5): EXP from CTD PMID:19674083
- SLC1A1 (solute carrier family 1 member 1): EXP from CTD PMID:11906504
- SLC32A1 (solute carrier family 32 member 1): ISS from MouseDO
- SLC6A1 (solute carrier family 6 member 1): IEP PMID:15248296
- SLIT2 (slit guidance ligand 2): EXP from CTD PMID:20153733
- TEK (TEK receptor tyrosine kinase): EXP from CTD PMID:17533168
- TRPV1 (transient receptor potential cation channel subfamily V member 1): EXP from CTD PMID:20144892
- VDAC2 (voltage dependent anion channel 2): ISO PMID:18186018
- VDR (vitamin D receptor): EXP from CTD PMID:18534255
- VEGFA (vascular endothelial growth factor A): EXP from CTD PMID:17533168
- YWHAQ (tyrosine 3-monooxygenase/tryptophan 5-monooxygenase activation protein theta): IEP PMID:16981892
- YWHAZ (tyrosine 3-monooxygenase/tryptophan 5-monooxygenase activation protein zeta): IEP PMID:16981892

Further genes annotated to more specific terms (5):
GRIN2A, GAL, LGI1, NPRL3, CPA6

Identifier: DOID:3328
Synonyms: childhood benign psychomotor epilepsy; familial temporal epilepsy; familial temporal lobe epilepsy; lateral temporal epilepsy; temporal lobe epilepsies; TLE
Parent terms: is a focal epilepsy
Child terms with annotated genes: familial temporal lobe epilepsy 1 (4); familial temporal lobe epilepsy 3 (1); familial temporal lobe epilepsy 7 (1); familial temporal lobe epilepsy 5 (1); familial temporal lobe epilepsy 8 (1); familial temporal lobe epilepsy 2 (1)
